microRNA set: Shox2
Species: Mus musculus
Database: miEAA, TransmiR Transcription factors precursor

microRNAs (1):
mmu-mir-6236
